Gene set: 17430594-table4
Species: Homo sapiens
Database: Harmonizome dataset GeneSigDB Published Gene Signatures
Study: PMID:17430594
Link: http://genesigdb.org/genesigdb/signaturedetail.jsp?signatureId=17430594-table4
Set type: PubMedID
Association: gene-PubMedID associations by PubMedID of publication reporting gene signature
Measurement: association by data aggregation

Genes (111):
ADNP, AFDN, ALOX15B, ANKH, AR, ARHGAP35, ATF3, BCL2, BMP4, BMP7, BOC, BRD8, BTG2, CBX4, CCN2, CDH10, CDK2, CDKN2D, CLASP2, CNTN3, COL8A2, DLG1, DUSP1, DUSP2, DUSP8,
E2F3, EFS, EGR2, EGR3, EML4, ERCC8, ESR2, EYA4, FGF13, FGFR2, FN1, FOS, FOSB, FOXM1, FOXP1, GRB2, HES6, HIPK1, HOXC6, HSPA1B, ITGB8, KAT5, KLF3, KLF4, KLF6,
KLK10, KMT2C, LSAMP, MAML3, MAP3K8, MAP4K4, MCC, MN1, MORF4L2, NBL1, NCOA1, NGF, NINJ2, NLK, NR4A1, PAK1, PCDH18, PCDH7, PCDHGC3, PDGFC, PER3, PGM5, PKP1, PKP4, PNRC2,
PPP3CB, PSPC1, PTN, PYCARD, RBBP6, RLF, ROBO2, RRAS, SFPQ, SLC35G6, SMAD3, SOS1, SOX2, SOX4, SP3, SPP1, STAT2, TBL1XR1, TERF1, THBS2, THBS4, TPX2, TWIST2, TYRO3, VEGFA,
VPS36, XAB2, ZBTB4, ZBTB7A, ZKSCAN1, ZMYND11, ZNF148, ZNF281, ZNF395, ZNF605, ZNF621
